Disease: Leber congenital amaurosis 5
Species: Xenopus tropicalis
Database: Alliance of Genome Resources disease annotations
Description: A Leber congenital amaurosis that is characterized by severe visual dysfunction, nystagmus, the oculodigital sign, and a normal fundus with onset in infancy and has material basis in mutation in the LCA5 gene on chromosome 6q14.1.
Identifier: DOID:0110215
Synonyms: LCA5; LCA5-related condition; LCA5-related disorders; LCA5-related retinopathy; Leber congenital amaurosis, type 5
Parent terms: is a autosomal recessive disease; is a Leber congenital amaurosis
Evidence codes: IEA electronic annotation

Associated genes (2):
- lca5 (LCA5, lebercilin): implicated via orthology, IEA based on LCA5 (Hsa), Lca5 (Mmu)
- lca5l (lebercilin LCA5 like): implicated via orthology, IEA based on LCA5 (Hsa), Lca5 (Mmu)
